# 'de novo' pyridoxal 5'-phosphate biosynthetic process

Organism: Schizosaccharomyces pombe
Source: Gene Ontology annotations
Aspect: biological process
Evidence codes: ISO sequence orthology

The chemical reactions and pathways resulting in the formation of pyridoxal 5'-phosphate, the active form of vitamin B6, from simpler components.

Genes annotated directly (1):
- sno1 (glutamine aminotransferase subunit): involved in, ISO

Identifier: GO:0036001
Synonyms: 'de novo' PLP biosynthesis; 'de novo' pyridoxal 5'-phosphate anabolism; 'de novo' pyridoxal 5'-phosphate biosynthesis; 'de novo' pyridoxal 5'-phosphate formation; 'de novo' pyridoxal 5'-phosphate synthesis
Parent terms: is a pyridoxal 5'-phosphate biosynthetic process
